Relations of Homo sapiens CFAP20 in curated interaction databases, through Pathway Commons

CFAP20 interacts with ACIN1 (BioGRID) [PMID 24981860]; ADCK1 (BioGRID) [PMID 36736316]; ARL2BP (IntAct/BioGRID) [PMID 27173435, 28514442, 32296183, 33961781, 35271311]; ATG16L1 (BioGRID) [PMID 30196744]; BCAR1 (BioGRID) [PMID 33001583]; BMI1 (BioGRID) [PMID 24457600]; CDK20 (IntAct/BioGRID) [PMID 27173435, 28514442, 33961781]; CEP135 (IntAct) [PMID 35709258]; CHMP4C (BioGRID) [PMID 31586073]; CIT (BioGRID) [PMID 31586073]; CLASRP (IntAct/BioGRID) [PMID 26472758, 27173435, 28514442, 32296183, 33961781]; CLK3 (IntAct/BioGRID) [PMID 32707033]; DCAF1 (IntAct/BioGRID) [PMID 27173435]; DDA1 (IntAct/BioGRID) [PMID 27173435]; DICER1 (IntAct/BioGRID) [PMID 27173435]; DYRK2 (IntAct/BioGRID) [PMID 32707033]; ECT2 (BioGRID) [PMID 31586073]; ENG (IntAct/BioGRID) [PMID 31540324]; ESR1 (IntAct/BioGRID) [PMID 31527615]; ESR2 (BioGRID) [PMID 29509190]; EZH2 (BioGRID) [PMID 27634302]; FAM149B1 (IntAct/BioGRID) [PMID 28514442, 33961781]; FOXJ1 (IntAct/BioGRID) [PMID 25609649, 27173435]; HERC2 (BioGRID) [PMID 29511261]; HNF4A (BIND) [PMID 14988562].
CFAP20 interacts with HNRNPUL1 (IntAct/BioGRID) [PMID 27173435]; HSF1 (IntAct/BioGRID) [PMID 27173435]; JUN (IntAct) [PMID 25609649]; KIF14 (BioGRID) [PMID 31586073]; KPNA4 (IntAct/BioGRID) [PMID 27173435]; LRRK2 (IntAct/BioGRID) [PMID 24947832, 31046837]; LUC7L2 (IntAct/BioGRID) [PMID 24981860]; MRPL4 (BioGRID) [PMID 24981860]; MRPL44 (BioGRID) [PMID 24981860]; MRPS28 (IntAct/BioGRID) [PMID 27173435]; MRPS31 (IntAct/BioGRID) [PMID 27173435]; MRPS35 (IntAct/BioGRID) [PMID 27173435]; NANOG (BioGRID) [PMID 26687479]; NR2C2 (BioGRID) [PMID 30463901]; NUPR1 (BioGRID) [PMID 32780723]; OPTN (BioGRID) [PMID 33545068]; PDHB (IntAct/BioGRID) [PMID 27173435]; PGAM4 (BioGRID) [PMID 33961781]; PLD1 (BioGRID) [PMID 35007762]; PLK1 (IntAct/BioGRID) [PMID 27173435]; PNN (IntAct/BioGRID) [PMID 28514442, 33961781]; PRKN (BioGRID) [PMID 35256949]; PRPF38A (IntAct/BioGRID) [PMID 27173435]; PRPF40A (IntAct/BioGRID) [PMID 28514442]; RABEPK (IntAct/BioGRID) [PMID 28514442, 33961781].
CFAP20 interacts with RAD18 (BioGRID) [PMID 31076518]; RAF1 (BioGRID) [PMID 36244648]; RBM25 (IntAct/BioGRID) [PMID 28514442]; RFX3 (IntAct/BioGRID) [PMID 27173435]; RNF113A (BioGRID) [PMID 35819319]; RNPS1 (BioGRID) [PMID 24981860]; RSRC1 (IntAct/BioGRID) [PMID 28514442]; SART3 (IntAct/BioGRID) [PMID 27173435]; SF3A2 (IntAct/BioGRID) [PMID 17332742]; SFSWAP (IntAct/BioGRID) [PMID 26472758, 28514442, 33961781, 34133714]; SNIP1 (BioGRID) [PMID 30404004]; SNRNP70 (BioGRID) [PMID 29802200]; SNRPD3 (IntAct/BioGRID) [PMID 27173435]; SPINDOC (IntAct/BioGRID) [PMID 28514442]; SRRM2 (BioGRID) [PMID 24981860]; SUZ12 (BioGRID) [PMID 27634302]; SWSAP1 (IntAct) [PMID 31665741]; TARBP2 (IntAct/BioGRID) [PMID 27173435]; TBC1D32 (IntAct/BioGRID) [PMID 27173435, 28514442, 33961781]; TFCP2L1 (IntAct/BioGRID) [PMID 21988832]; TRIM67 (BioGRID) [PMID 36215168]; U2AF1 (BioGRID) [PMID 26472758]; UBR5 (BioGRID) [PMID 31365120]; UFL1 (BioGRID) [PMID 32807901]; XPO1 (BioGRID) [PMID 26673895].
CFAP20 interacts with YAF2 (BioGRID) [PMID 27684187]; YWHAG (IntAct/BioGRID/HPRD) [PMID 15324660, 17353931]; ZC3H18 (BioGRID) [PMID 29298432]; ZRANB1 (BioGRID) [PMID 35944360]; ZRANB2 (BioGRID) [PMID 24981860].
CFAP20 is in a complex with ACIN1 (CORUM) [PMID 12226669]; ALYREF (CORUM) [PMID 12226669]; AQR (CORUM) [PMID 12226669]; BCAS2 (CORUM) [PMID 12226669]; BUD13 (CORUM) [PMID 12226669]; BUD31 (CORUM) [PMID 12226669]; CACTIN (CORUM) [PMID 12226669]; CD2BP2 (CORUM) [PMID 12226669]; CDC40 (CORUM) [PMID 12226669]; CDC5L (CORUM) [PMID 12226669]; CDK12 (CORUM) [PMID 12226669]; CIRBP (CORUM) [PMID 12226669]; CPSF6 (CORUM) [PMID 12226669]; CRNKL1 (CORUM) [PMID 12226669]; CTNNBL1 (CORUM) [PMID 12226669]; CWC15 (CORUM) [PMID 12226669]; CWC22 (CORUM) [PMID 12226669]; DDX17 (CORUM) [PMID 12226669]; DDX23 (CORUM) [PMID 12226669]; DDX39B (CORUM) [PMID 12226669]; DDX3X (CORUM) [PMID 12226669]; DDX41 (CORUM) [PMID 12226669]; DDX46 (CORUM) [PMID 12226669]; DDX5 (CORUM) [PMID 12226669]; DHX15 (CORUM) [PMID 12226669].
CFAP20 is in a complex with DHX16 (CORUM) [PMID 12226669]; DHX38 (CORUM) [PMID 12226669]; DHX8 (CORUM) [PMID 12226669]; DHX9 (CORUM) [PMID 12226669]; DNAJC8 (CORUM) [PMID 12226669]; EFTUD2 (CORUM) [PMID 12226669]; EIF4A3 (CORUM) [PMID 12226669]; ESS2 (CORUM) [PMID 12226669]; HTATSF1 (CORUM) [PMID 12226669]; IGF2BP3 (CORUM) [PMID 12226669]; IK (CORUM) [PMID 12226669]; ISY1 (CORUM) [PMID 12226669]; LSM2 (CORUM) [PMID 12226669]; LSM3 (CORUM) [PMID 12226669]; LSM4 (CORUM) [PMID 12226669]; LSM6 (CORUM) [PMID 12226669]; LSM7 (CORUM) [PMID 12226669]; LUC7L3 (CORUM) [PMID 12226669]; MAGOH (CORUM) [PMID 12226669]; MFAP1 (CORUM) [PMID 12226669]; MOV10 (CORUM) [PMID 12226669]; MTREX (CORUM) [PMID 12226669]; NCBP1 (CORUM) [PMID 12226669]; NCBP2 (CORUM) [PMID 12226669]; NUDT21 (CORUM) [PMID 12226669].
CFAP20 is in a complex with PABPC1 (CORUM) [PMID 12226669]; PAXBP1 (CORUM) [PMID 12226669]; PLRG1 (CORUM) [PMID 12226669]; PPIE (CORUM) [PMID 12226669]; PPIH (CORUM) [PMID 12226669]; PPIL1 (CORUM) [PMID 12226669]; PPIL2 (CORUM) [PMID 12226669]; PPIL3 (CORUM) [PMID 12226669]; PPM1G (CORUM) [PMID 12226669]; PPWD1 (CORUM) [PMID 12226669]; PRP4K (CORUM) [PMID 12226669]; PRPF18 (CORUM) [PMID 12226669]; PRPF19 (CORUM) [PMID 12226669]; PRPF3 (CORUM) [PMID 12226669]; PRPF31 (CORUM) [PMID 12226669]; PRPF4 (CORUM) [PMID 12226669]; PRPF40A (CORUM) [PMID 12226669]; PRPF6 (CORUM) [PMID 12226669]; PRPF8 (CORUM) [PMID 12226669]; PUF60 (CORUM) [PMID 12226669]; RBM15 (CORUM) [PMID 12226669]; RBM17 (CORUM) [PMID 12226669]; RBM22 (CORUM) [PMID 12226669]; RBM25 (CORUM) [PMID 12226669]; RBM39 (CORUM) [PMID 12226669].
CFAP20 is in a complex with RBM8A (CORUM) [PMID 12226669]; RNPS1 (CORUM) [PMID 12226669]; SART1 (CORUM) [PMID 12226669]; SF1 (CORUM) [PMID 12226669]; SF3A1 (CORUM) [PMID 12226669]; SF3A2 (CORUM) [PMID 12226669]; SF3A3 (CORUM) [PMID 12226669]; SF3B1 (CORUM) [PMID 12226669]; SF3B2 (CORUM) [PMID 12226669]; SF3B3 (CORUM) [PMID 12226669]; SF3B4 (CORUM) [PMID 12226669]; SF3B6 (CORUM) [PMID 12226669]; SLU7 (CORUM) [PMID 12226669]; SMNDC1 (CORUM) [PMID 12226669]; SMU1 (CORUM) [PMID 12226669]; SNRNP200 (CORUM) [PMID 12226669]; SNRNP27 (CORUM) [PMID 12226669]; SNRNP40 (CORUM) [PMID 12226669]; SNRNP70 (CORUM) [PMID 12226669]; SNRPA (CORUM) [PMID 12226669]; SNRPA1 (CORUM) [PMID 12226669]; SNRPB (CORUM) [PMID 12226669]; SNRPB2 (CORUM) [PMID 12226669]; SNRPC (CORUM) [PMID 12226669]; SNRPD1 (CORUM) [PMID 12226669].
CFAP20 is in a complex with SNRPD2 (CORUM) [PMID 12226669]; SNRPD3 (CORUM) [PMID 12226669]; SNRPE (CORUM) [PMID 12226669]; SNRPF (CORUM) [PMID 12226669]; SNRPG (CORUM) [PMID 12226669]; SNU13 (CORUM) [PMID 12226669]; SNW1 (CORUM) [PMID 12226669]; SPEN (CORUM) [PMID 12226669]; SRRM1 (CORUM) [PMID 12226669]; SRRM2 (CORUM) [PMID 12226669]; SRRT (CORUM) [PMID 12226669]; SRSF1 (CORUM) [PMID 12226669]; SRSF11 (CORUM) [PMID 12226669]; SRSF2 (CORUM) [PMID 12226669]; SRSF3 (CORUM) [PMID 12226669]; SRSF4 (CORUM) [PMID 12226669]; SRSF5 (CORUM) [PMID 12226669]; SRSF6 (CORUM) [PMID 12226669]; SRSF7 (CORUM) [PMID 12226669]; SRSF9 (CORUM) [PMID 12226669]; SYF2 (CORUM) [PMID 12226669]; TCERG1 (CORUM) [PMID 12226669]; TFIP11 (CORUM) [PMID 12226669]; THOC1 (CORUM) [PMID 12226669]; THOC2 (CORUM) [PMID 12226669].
CFAP20 is in a complex with THOC3 (CORUM) [PMID 12226669]; THOC5 (CORUM) [PMID 12226669]; THOC6 (CORUM) [PMID 12226669]; THOC7 (CORUM) [PMID 12226669]; TRA2B (CORUM) [PMID 12226669]; TRIR (CORUM) [PMID 12226669]; TXNL4A (CORUM) [PMID 12226669]; U2AF1 (CORUM) [PMID 12226669]; U2AF2 (CORUM) [PMID 12226669]; U2SURP (CORUM) [PMID 12226669]; USP39 (CORUM) [PMID 12226669]; VIRMA (CORUM) [PMID 12226669]; WBP11 (CORUM) [PMID 12226669]; WTAP (CORUM) [PMID 12226669]; XAB2 (CORUM) [PMID 12226669]; ZNF207 (CORUM) [PMID 12226669].